Organism: Bos taurus
Source: Gene Ontology annotations
Aspect: biological process
Evidence codes: IEA electronic annotation; ISS sequence or structural similarity

Genes annotated directly (1):
- DNAAF11 (dynein axonemal assembly factor 11): involved in, ISS; IEA

Genes annotated directly: involved in, IEA (4):
CFAP58, DNAH11, EFCAB7, ODAD4

GO term: protein localization to motile cilium
A process in which a protein is transported to, or maintained in, a location within a motile cilium.
Identifier: GO:0120229
Parent terms: is a protein localization to cilium
